Organism: Homo sapiens
Source: Harmonizome dataset Pathway Commons Protein-Protein Interactions
Set type: interacting protein
Association: protein-protein associations from low-throughput or high-throughput protein-protein interaction data
Measurement: association by data aggregation

Genes (11):
- APP (amyloid beta precursor protein)
- CUL5 (cullin 5)
- DDX4 (DEAD-box helicase 4)
- ELOB (elongin B)
- ELOC (elongin C)
- GALNT15 (polypeptide N-acetylgalactosaminyltransferase 15)
- MET (MET proto-oncogene, receptor tyrosine kinase)
- NOS2 (nitric oxide synthase 2)
- PAWR (pro-apoptotic WT1 regulator)
- PRMT1 (protein arginine methyltransferase 1)
- RNF7 (ring finger protein 7)

Gene list: SPSB2
splA/ryanodine receptor domain and SOCS box containing 2. This gene encodes encodes a suppressor of cytokine signaling (SOCS) family member, and it belongs to the subfamily of proteins containing a central SPRY (repeats in splA and RyR) domain and a C-terminal SOCS box. This gene is present in a gene-rich cluster on chromosome 12p13 in the vicinity of the CD4 antigen and triosephosphate isomerase genes. Alternative splicing results in multiple transcript variants. [provided by RefSeq, Sep 2009] (NCBI Entrez Gene Database, 84727)
Link: http://www.ncbi.nlm.nih.gov/gene/84727
